# Cell line expression cluster 30: Non-specific - Gene expression regulation

Organism: Homo sapiens
Source: Human Protein Atlas

Genes (362):
ABCD4, ACIN1, ACOT2, ACTN1, ACTR10, ACYP1, ADAMTS12, ADCK1, ADHFE1, AHSA1, AKT1, ALKBH1, ANAPC10, ANGEL1, AP1G2, AP4S1, AP5M1, APEX1, AREL1, ARF6, ARHGAP42, ARHGAP5, ARID4A, ARL6IP6, ATG2B,
ATP5MJ, ATP6V1D, ATXN3, BAG5, BAZ1A, BCL2L2, BCL2L2-PABPN1, BOLA2B, BRF1, BRMS1L, BTBD7, C14orf119, C14orf93, C17orf75, C1orf53, C6orf136, CALM1, CCDC90B, CCNK, CCNL1, CCNO, CD47, CDC42BPB, CDCA4, CDK7,
CDKL1, CDKN3, CEMP1, CEP170B, CETN2, CFAP299, CFAP300, CFL2, CHD8, CHMP4A, CHURC1, CINP, CIPC, CMTM7, COA8, COPRS, COQ6, COX16, CPSF2, CSTF3, CTAGE8, CTAGE9, CTNNAL1, DCAF11, DCAF4,
DCAF5, DCUN1D5, DDTL, DDX24, DHRS4, DICER1, DLGAP5, DLST, DMAC2L, DNAAF2, DNAL1, DORIP1, DTD2, DUSP14, DYNC1H1, EAPP, EFCAB11, EIF2B2, EIF2S1, EIF3M, ELP4, EMC9, EMG1, ENSG00000249590, ENSG00000254692,
ENSG00000256349, ENSG00000256500, ENSG00000256514, ENSG00000257390, ENSG00000265303, ENSG00000267168, ENSG00000272772, ENSG00000285625, ENSG00000286185, ENSG00000288681, ENSG00000289653, ERCC8, ERG28, ERH, EXD2, EXOC5, F2RL1, F8A2, F8A3, FAM161B, FAM177A1, FANCM, FBXO33, FBXO34, FCF1,
FKBP3, FUBP1, G2E3, GALC, GEMIN2, GGTLC1, GLRX5, GMFB, GMPR2, GNG10, GNPNAT1, GOLGA5, GON7, GPATCH2L, GPHN, GSTZ1, GTF2A1, GTF2IRD2, HAUS4, HEATR5A, HECTD1, HES1, HIF1A, HOMEZ, HPRT1,
HSBP1L1, HSP90AA1, IFI27L1, IFI27L2, IFT43, IL18, IMMP1L, INF2, IPO4, ISCA2, JKAMP, KDM6A, KHNYN, KIAA0586, KLC1, KLHDC2, KLHL28, KRT78, KTN1, L2HGDH, LAMTOR3, LIN52, LIPT2, LOC122455342, LOC128706666,
LRP10, LRR1, LYSET, MAGOHB, MAP4K5, MAPK1IP1L, MARK3, MBIP, MDP1, MED6, METTL17, METTL23, METTL3, MGAT2, MIDEAS, MIPOL1, MIS18BP1, MLH3, MNAT1, MOAP1, MRNIP, MRPL48, MRPL52, MTA1, MTHFD1,
MTHFS, NAA30, NANOS1, NDUFA9, NDUFAF8, NDUFB1, NEDD8, NEK9, NEMF, NGDN, NOP9, NPB, NPEPPS, NRDE2, NSA2, NUBPL, NUMB, OBP2A, OCLN, OR5B2, OR6M1, ORMDL2, OSGEP, OXA1L, OXLD1,
PABPN1, PACS2, PALB2, PALS1, PAPOLA, PAQR3, PARP2, PAX9, PCNX1, PCNX4, PIGH, PIP4P1, PLEK2, PNMA1, PNN, PNP, POLE2, POMK, POMT2, PPA2, PPP1R13B, PPP2R3C, PPP2R5E, PPP4R3A, PRMT5,
PRORP, PSEN1, PSMA3, PSMA6, PSMB5, PSMC1, PSMC6, PSMD12, PTGR2, PTS, PYROXD1, RAB2B, RABGGTA, RAD51B, RALGAPA1, RASA1, RBM23, RBM25, RBM45, RCOR1, RDH14, RIOX1, RNF31, RNF7, RPA3,
RPL36AL, RPS6KA5, RTRAF, SAV1, SCFD1, SDR16C5, SDR39U1, SEC23A, SETD3, SIVA1, SIX4, SLC38A6, SLC39A9, SLCO2A1, SLIRP, SMIM19, SNRPE, SNW1, SNX6, SOCS4, SOS2, SPATA31G1, SPATA7, SPDYA, SPMIP8,
SPTSSA, SRP54, SRSF5, SSH2, STRN3, STYX, SUPT16H, SYNJ2BP, TAF10, TAF9, TDP1, TECPR2, TEDC1, TEFM, TEP1, THTPA, TIMM9, TINF2, TLCD1, TM9SF1, TMEM14B, TMEM150A, TMEM154, TMEM35B, TMX1,
TNFSF12-TNFSF13, TOGARAM1, TOMM20L, TOP2A, TOX4, TRA2B, TRAPPC6B, TRIM47, TRIP11, TRMT5, TRMT61A, TSC22D2, TTC5, TTLL5, UBR7, USF3, UTP6, VCPKMT, VIPAS39, VPS29, VRK1, VTI1B, WDHD1, WDR20, WDR89,
XKRX, XRCC3, YLPM1, YY1, ZBTB25, ZC3H14, ZFYVE1, ZFYVE21, ZNF410, ZNF839, ZNG1E, ZNHIT3
